Organism: Mus musculus
Source: Gene Ontology annotations
Aspect: biological process
Evidence codes: IMP mutant phenotype

Genes annotated directly (1):
- Nkx2-2 (NK2 homeobox 2): acts upstream of or within, IMP (occurs in future spinal cord; results in determination of interneuron) PMID:10217145

GO term: ventral spinal cord interneuron fate determination
The process in which a cell becomes capable of differentiating autonomously into a ventral spinal cord interneuron regardless of its environment; upon determination, the cell fate cannot be reversed. Ventral spinal cord interneurons are cells located in the ventral portion of the spinal cord that transmit signals between sensory and motor neurons and are required for reflexive responses.
Identifier: GO:0060580
Parent terms: is a neuron fate determination; is a cell fate determination involved in pattern specification; part of ventral spinal cord interneuron fate commitment
